Organism: Homo sapiens
Source: Harmonizome dataset GAD Gene-Disease Associations
Set type: disease
Association: gene-disease associations curated from genetic association studies
Measurement: genetic association by data aggregation from genome-wide association and other genetic association studies

Genes (411):
ABCA1, ABCA5, ABCA6, ABCA7, ABCB1, ABCB11, ABCC1, ABCC2, ABCC4, ACE, ADH1C, ADRB1, ADRB2, AHR, AHRR, AIMP2, AKR1A1, AKR1C3, AKR1C4, AKT1, ALAD, ALDH1L1, ALDH2, ALOX12, ALOX15,
ALOX5, AMACR, AMT, APAF1, APC, APEX1, APOA2, APOA4, APOB, APOE, ARHGDIB, ARNT, ATM, ATP1B2, AURKA, AXIN2, BAK1, BARD1, BAX, BCL6, BCR, BHMT, BIRC3, BLM, BRCA1,
BRCA2, BRIP1, CALCR, CASP10, CASP3, CASP8, CASP9, CASR, CAT, CAV1, CBR1, CBR3, CBS, CCL5, CCNA2, CCND1, CCND3, CCNH, CCR2, CCR3, CCR5, CD14, CD4, CD40, CD80,
CD81, CD86, CDC25A, CDC25B, CDC25C, CDH1, CDK4, CDK5, CDK7, CDKN1B, CDKN1C, CDKN2A, CETP, CFH, CFTR, CGA, CHEK1, CHRNA3, CHRNA4, CHRNA5, COL18A1, COMT, CRP, CSF1R, CSF2,
CSF3, CSTF1, CTH, CTLA4, CTNNB1, CTSH, CUL3, CX3CR1, CXCL8, CYBA, CYBB, CYP17A1, CYP19A1, CYP1A1, CYP1A2, CYP1B1, CYP24A1, CYP27B1, CYP2C19, CYP2D6, CYP2E1, CYP3A7, CYP7B1, DEFB1, DHDH,
DHFR, DIO1, DNAJC18, DRD1, DRD2, DRD4, EDN1, EGF, EGFR, ENG, EPHX1, EPHX2, ERBB2, ERCC1, ERCC2, ERCC3, ERCC4, ERCC5, ERCC6, ESR1, ESR2, EXO1, EZR, FAM13A, FANCA,
FAS, FASLG, FBXW7, FN1, FOS, FOXC1, FUT2, FZD7, GATA3, GC, GDF15, GGH, GHR, GPX1, GPX2, GPX3, GPX4, GSK3B, GSTA4, GSTM1, GSTO1, GSTO2, GSTP1, GSTT1, GSTZ1,
GYPA, HADHA, HFE, HHIP, HIF1AN, HMGCR, HMOX1, HSD17B1, HSD17B2, HSD17B4, HSD3B1, HSD3B2, HSPB8, HTR1B, HTR1D, HTR2A, HUS1, ICAM1, IFNAR2, IFNGR1, IFNGR2, IGF1, IGF1R, IGF2, IGF2-AS,
IGF2R, IGFALS, IGFBP1, IGFBP2, IGFBP3, IGFBP5, IGFBP6, IL10, IL10RA, IL12A, IL12B, IL13, IL15, IL15RA, IL1A, IL1B, IL1RN, IL2, IL3, IL4, IL4R, IL6R, IL7R, INSR, IREB2,
IRF1, IRF3, IRS1, JAK3, KRAS, KRT23, LCAT, LDLR, LEP, LEPR, LIG1, LIG3, LIPC, LITAF, LMO2, LMOD1, LPL, LRP5, LRP6, LTA, MASP1, MATR3, MBD2, MBD4, MBL2,
MDM2, MEST, MET, MGMT, MIR155HG, MLH1, MMP1, MMP12, MMP2, MMP9, MPDU1, MPO, MREG, MSH2, MSH3, MSH6, MSR1, MTHFD2, MTHFR, MTR, MTRR, MX1, MYBL2, MYC, MYNN,
MYO5A, NBN, NCF2, NCOA3, NFKB1, NFKBIE, NINJ1, NOD2, NOS2, NOS3, NQO1, NR1H4, NUBP1, NUBP2, OCA2, OGG1, OPRD1, OPRM1, P2RX7, PAK6, PARP1, PARP4, PCNA, PCTP, PECR,
PGR, PHB1, PIM1, PIN1, PLA2G2A, PLA2G6, PLK1, PMS1, PMS2, POLB, POLD1, POT1, PPARG, PSMA4, PTEN, PTGS1, PTGS2, PTH, RAB15, RAC1, RAD23B, RAD51, RAD52, RAD54L, RAG1,
RB1CC1, RERG, RET, RGS17, RGS5, RGS6, RMDN2, RNASEL, ROS1, RXRA, RXRB, SAT2, SCARB1, SCUBE2, SEC14L2, SELENOF, SELENOP, SEPTIN2, SERPINA1, SERPINA3, SFTPD, SHBG, SLAMF1, SLC19A1, SLC23A1,
SLC23A2, SLC2A1, SLC2A4, SLC30A1, SLC30A4, SLC39A2, SLC4A2, SLC6A3, SLC6A4, SOAT2, SOD1, SOD2, SOD3, SPAG16, SRA1, SSTR3, STAT1, STK11, TEP1, TERF1, TERF2, TERT, TFF1, TFF3, TFRC,
TGFB1, TGFBR1, TGM1, TIMP2, TLR2, TLR4, TMEM169, TNF, TNFRSF10A, TNFRSF1A, TNIP1, TNKS, TP53, TP53I3, TP63, TSG101, TSPO2, TYMS, TYR, UCP3, UGT1A4, VCAM1, VDR, VEGFA, WRAP53,
WRN, XBP1, XK, XPC, XRCC1, XRCC3, XRCC4, XRCC5, ZFPM1, ZNF230, ZNF350

Set: chronic obstructive pulmonary disease
